Organism: Homo sapiens
Source: Probes & Drugs

Targets (4):
- ALDH1A1 (aldehyde dehydrogenase 1 family member A1): biochemical pActivity 4.9
- LMNA (lamin A/C): biochemical pActivity 4.5
- NPSR1 (neuropeptide S receptor 1): biochemical pActivity 4.9
- TSHR (thyroid stimulating hormone receptor): biochemical pActivity 4.8

Compound: PD229838
